Set: POLR2AphosphoS2 HepG2 hg19
Species: Homo sapiens
Database: Enrichr library ENCODE TF ChIP-seq 2015
Set type: target genes near binding peaks of a transcription factor in ChIP experiments
Resource: http://genome.ucsc.edu/ENCODE/downloads.html

Genes (2000):
SLC25A36, BTBD3, SCARNA11, TMA7, PRH1-PRR4, SULT1A2, TBL1X, LOC100271836, NOLC1, MYO9A, NLE1, ZNF180, TRAPPC6B, MFSD12, HEATR1, OLMALINC, WDR89, VPS18, ATP6V1F, SWI5, PHC3, USP38, SERTAD3, IPO11, CD2AP,
NCAPD2, NHLRC2, ZNF253, DDX21, PSME1, ERCC4, ATP2A2, ITPKC, SEC62, ZNF709, FARSA, EIPR1, SAFB, RBM38, ZNF251, NPLOC4, LOC100128977, CCDC137, LSM14B, ARL8B, SPEN, GCLM, POLR2A, WDR13, FGFR3,
DDX31, ILF2, NKTR, DNAH14, ZNF622, ZNF556, C21orf58, RRP1B, KDM5A, XPNPEP3, GLCCI1, MX1, CFAP410, HARS1, LOC100507564, MTR, L3HYPDH, ADAM9, HELLS, CHST13, KLHL28, SNORD31, TOX4, LOC148189, ST7-AS1,
BBS10, MICALL2, TRIM4, A1BG, FASTKD5, SEMA7A, CKAP5, COPE, CCAR2, TMBIM1, FBXW5, TXLNA, PSMA2, POMT1, CLK2, SERPINE1, FAHD1, RAD50, NQO1, BRF2, APOC2, ZFP36, VPS25, UBE2A, LAT,
ZFAND6, STAU1, G2E3, CCDC66, GATA4, LOH12CR2, SMARCC1, SKIL, TVP23B, UBL7, EEF1AKMT2, KDM7A, WBP11, MAGI1, URM1, MIR4453, GPKOW, MMAA, HACD1, C15orf40, LOC100272228, AKAP17A, SPATA13, PI4KB, SEC61A1,
SEPTIN7P9, MASTL, SNORD15A, NME1-NME2, ZNF326, TTC27, LRWD1, EXOC4, POLDIP2, DIS3L2, P3H1, LOC339803, STAG3L4, UGT2B4, NDUFAF1, MIS18BP1, SECISBP2L, SLC12A7, SEC16B, SF3B5, PDHB, TEFM, HYAL3, PREB, IWS1,
MBD6, TASOR2, PLEKHA8P1, YJU2B, CRAT, UBE2V2, LRRC58, LSM7, EDEM1, GATB, IFI35, ACO2, TIMM9, MRPS12, ZXDC, AOPEP, APOA5, TXNDC12, TERF2, POLR1H, OTULIN, GTF2H5, NDEL1, WDCP, TUFT1,
EIF3E, ZNF394, SLC35A3, GABRE, TMEM41B, SNHG3, RAD54L, ZNF841, CPSF2, NUP155, C22orf15, MRM3, FASN, ISCA2, ADCY10, ZNF335, CDADC1, DTD2, ZNF649, FDXACB1, DOLPP1, PDS5B, CCP110, GTF3C6, CRKL,
MAGOH, NAA38, HAUS3, RPL7A, LOC643339, ZNF610, SLC25A34, H3P6, SERGEF, DNAJC9, CFAP20, RPPH1, NEDD4, AHCYL1, FBXW2, LRRC40, ELF3, CTDSP1, HNRNPM, WDR53, KIAA0586, RNF8, GNPAT, INTS12, ARHGDIA,
UBE2C, GAS5, STAT6, ZNF862, CTU2, CREBZF, MLX, CREB3, GPX4, CEBPD, SCARNA4, SS18L2, AHR, POLL, ZC3HC1, OAZ1, HELQ, AKIRIN2, TTC21B, CASP4, RAB35, ZNF142, SNORD60, ABT1, SQLE,
EXOC6B, H2BC8, ZP1, LOC728730, TXN2, SNIP1, CIAO2B, TIMMDC1, MFAP3, TBC1D17, CSPG5, ARMC1, GBA1LP, ZNF878, ZNF43, PSMD9, C2CD5, NCAPH, CYSRT1, CD59, KATNA1, FAM161B, PRPF19, METTL4, ZNF442,
ZNF703, RNF34, MRPL37, CCS, PIP4P2, MRPS31, EARS2, C8orf82, TEX264, NSUN6, FBXL5, NMD3, NME1, CALM1, SLC26A6, SMAD5, ZNF284, CDKN1A, MRPL28, NOL10, PSMC1, AGFG2, RASSF4, CENPP, DLK2,
MYLIP, ANGEL2, NSUN3, MTRFR, BCCIP, TIMM29, KCTD13, CEBPA, IL13RA1, IQGAP2, IER3IP1, CDK5RAP1, ZFAND1, NEK9, AGBL5, NAT9, ATAD2, CES1, CDKN1B, RESF1, PDIA2, VDAC3, ATP5MG, WDFY1, MKNK1,
GEN1, TMEM126B, LUC7L, TMEM128, ARGLU1, SETD4, TSPYL2, NCAPH2, IFT140, ESYT1, LOC100506963, TMEM39A, RPS6KB1, RPAP1, MIR23A, DLD, F7, CMTR1, DTNA, SMG9, LONRF1, SMARCA2, MIR2110, ANXA4, CCND1,
EPHA2, TSEN15, CCDC117, ZNF786, NT5C, TRIM44, CLEC10A, RPS15, CAMK1, SEPTIN10, E4F1, GPALPP1, SNORA2A, GGN, ACSL3, FANCG, TAF2, DLEU1, LMO4, PCIF1, ZNF483, RUSF1, RSRC1, GLOD4, CASP3,
JMJD6, EME2, PNKP, MAGOHB, CPD, ZNF653, SNORD49A, GPATCH11, SPRTN, FBXO46, MIR4656, LOC100506804, ARL1, DAP3, GRSF1, CCDC9, ZNF761, GLI4, DEPDC4, CAPN5, RPS3, TMX1, FRAT2, SP5, DAD1,
ORC5, PMF1, EHD1, SNORA80E, TMEM184C, ZNF846, ASL, ASAH2B, DHRS1, RNASEH1-DT, THAP1, PPFIBP1, SHPRH, ANAPC11, MIR17HG, FAM111A, STIL, GPD1, ANP32E, PDCD4, SIRT7, TRPM7, NUP205, AAR2, TXNDC9,
SNORA41, VASP, PSPH, CCDC148, PSMC3IP, ELP3, HMGXB4, CNNM3, TRAF6, ZBTB49, MRNIP, RPL11, TLNRD1, TOR1AIP1, RPS28, DHDDS, RAMAC, DHX35, DPH7, BRMS1L, WDR18, EBP, PRMT7, RFK, LOC401588,
SDCBP2, SPNS1, NELFCD, SNORA74A, SKP1, INTS13, SMURF2, SLC30A9, RBMS1, TOMM20L, FAM117A, TMEM165, IBA57, ZYX, SAP30BP, PMM1, PPP1CC, AREL1, CLOCK, NPHP3-AS1, NUFIP1, ATN1, SUGT1P3, AP4B1, HTR2B,
RPF2, LOC100129196, TKFC, CBR4, ZNHIT6, AAK1, SGK3, MIR3652, ALKBH6, CLNS1A, RRAGA, HMG20A, KIAA1143, MAGT1, PTPN18, C9orf85, PMS2, PSPC1, PDCD6, AASS, LIG4, FANCC, RHOT2, ZNF324, LGR4,
LRP6, DHX33, MED21, KDM6A, CBX3P2, TTC14, NAF1, NUDT9, POLR2M, LOC100505894, HIGD2A, SAFB2, MRPS30, YIPF4, POLG, NFKB1, TSC1, NEU4, TMEM143, SAR1A, ZNF136, SLC2A8, RAD52, POLR2C, MIR658,
MIR3184, LOC647979, RNF166, ZNF555, MPV17L, VCPKMT, FASTKD4, MIR4470, RWDD4, STAT1, POLH, SUDS3, CALR, ZNHIT3, CCDC12, TTC8, AMACR, TBCC, ACAD10, BFAR, DOCK4, KPNA1, PRR14L, SLC7A6OS, RAB18,
EIF3H, RPUSD2, MRTFA, NGDN, CUL3, SSNA1, EYA3, H2AC4, CNOT3, NCSTN, SLC30A5, TMEM167A, NBEAL1, KCNQ1OT1, FBXO21, RPL35, ARL5B, POM121C, PROSER2, CCNA2, HADH, SMC5, TEKT4P2, CAPRIN1, ATG10,
MRPL22, TEP1, PIGG, RAP1B, POLR3F, METTL14, SNHG12, CDK2AP2, TUBB4B, ZNF426, SEL1L, GXYLT1, MRPL52, BBS1, VCF1, NR0B2, JPT2, SAC3D1, RAB1A, FBXO28, STMP1, TMED7-TICAM2, CDC50A, RAB11FIP1, FARP2,
GLE1, PDLIM5, PUM3, MIR4426, PRPF8, GET4, SEC23A, MNAT1, RABAC1, METTL2B, MAPK8IP3, EFCAB13, TIAL1, GNAO1-AS1, MIR4482, HAUS4, TRIB1, BTD, TMEM230, ALCAM, NUDT13, TIPRL, LOC100616668, ITPR1, PARK7,
APOLD1, ANKRA2, SCD, SPSB1, RAB6A, ACSM5, DHODH, ZNRF2, TNFRSF21, OSTM1, EBLN3P, PATZ1, LOC100507240, RBM45, CRLS1, NAA20, DDHD2, GATAD1, MED6, UBE2B, LARS1, ANKRD49, SLC28A1, BLOC1S4, CHD9,
TSHZ1, ZNF747, CLTA, ZNF292, SSH3, TARBP1, BUD23, DIMT1, ABRAXAS1, ZNF441, HMGB1, PHOSPHO2-KLHL23, ZNF543, FAM13B, HTT, PHYHD1, FBL, ALKBH4, ZNF670-ZNF695, DNAJA1, LOC100129387, ENGASE, RABGEF1, VPS33B, ZRANB2,
GNPDA2, RNF130, ZNF594, SELENBP1, MRPL41, HHIPL2, RAP2B, FBXW8, MIR4665, LOC100130880, RCOR1, BCAS3, FAM219A, RIDA, ODC1, ZNF17, POC1B, GEMIN5, MAP4, TMEM35B, DONSON, UBALD1, ANAPC16, EIF3I, CLCN7,
ZNF837, LRRFIP2, MRPS7, RPL7, CCDC43, LMOD2, ABHD13, PWWP2A, TTLL13, TMEM161A, ZNF256, TRMT112, EHD4, SLC35B3, CALML4, SPG11, ZMPSTE24, CWF19L1, AGBL3, RANBP6, DCAF12, DOLK, LYAR, VAMP1, ADGRG6,
NOB1, LRRC73, CFAP184, ARFGAP1, NHP2, SOCS1, KLHDC9, AURKAIP1, EXOSC4, ATAD3B, ZNF408, MIS18A, LOC100288069, CENPK, VASN, MIR1538, AFF1, LOC100506134, RCC1, TPST1, MYCBP2, SGMS2, LMBR1, DDI2, GATC,
COA7, ALG8, EIF4E2, ITGB5, PSMD11, PHOSPHO2, RPL18A, POLR1E, IFFO1, ZNF138, ATR, UBE2G1, MIER3, TRAP1, HM13, TCERG1, DHDH, STXBP2, NMNAT1, SLX9, ABTB2, PPP1R15B, SLTM, ABCF3, VPS72,
MND1, GORASP1, TFIP11, GADD45B, CLASRP, HAGH, PTGR2, GCH1, UBE2G2, SPRYD4, KLC1, MAP3K11, TFB2M, SAP18, PDE12, PACRGL, TFG, TCEA1, ZNF784, ACOT1, YTHDC1, PDIA3, CHMP2B, ZNF207, SHC1,
E2F3, RNF10, ZNF551, RPS29, SNORA17A, GLRX3, SLC17A5, RBM8A, SNORD52, PARN, TUBGCP6, ATRN, TK1, CDK5RAP2, CFAP119, API5, MIR1207, ZSWIM6, LINC00467, MAP2K5, MRPS15, EIF4H, ASIP, PEG3, PPP1R8,
MRPL53, ACTL10, LOC100507300, RFWD3, COX16, AASDHPPT, GTF2A2, SH3BGRL3, UBOX5, MTCH1, PHRF1, TMX4, SERPINB8, SDHAF4, ACTR2, MYSM1, PIGY, ESRRA, HSDL2, CEP76, SDHAF1, NOSIP, ANTKMT, INTS5, PTCD2,
ZNF225, DHX30, CAPN7, NAA80, ZMYND11, RHEB, SMIM11, SCAND2P, NEK5, MAP1S, DIP2C-AS1, KCTD20, STK17B, MARCKSL1, GPAA1, MON2, EDRF1, THOC1, GRHPR, ULK1, FOXA1, WDR5B, JPX, YAE1, EIF2S1,
TNFRSF10A, SENP5, CSNK2A1, ATP5MK, SNX6, COX8A, POP4, TMEM42, POLR1F, CAPZA2, ZCCHC7, MYH9, DAPK3, AURKB, RND1, DCPH1, VPS53, ALAS1, RNF4, MCUR1, TOR1AIP2, NARF, CDK11A, NSMCE1, ARFIP1,
GGA1, SIPA1L3, TUT1, BNIP3L, GLMN, DRG2, SUCO, NPC1, RMND1, KIAA0753, CHCHD10, FAIM, MRPL44, ZNF14, SPCS2, YEATS4, GPX2, IDE, INTS8, RPS7, EPHX2, N4BP2, RBM4, C1orf52, POLDIP3,
KDM5B, SNORA80B, RNF141, MAX, ARHGAP27, DDX51, RNF113A, KLHDC4, DDX52, STT3A, PPME1, PMAIP1, PRSS48, MIR573, RPP25L, CITED4, ERI2, ZNF182, TMEM72-AS1, WARS1, EZR, CLP1, MFN2, HAUS2, LOC100133091,
WDR25, BTF3L4, UGGT1, DDX27, KLHDC3, CCDC121, ATP2B4, MRPS25, SF3A3, GLO1, H2AJ, DAGLB, CBX4, USP10, ACTN1, ZNF615, NUFIP2, TERF2IP, MTMR2, TRAPPC14, SELENOK, KATNIP, PTS, SPEF1, EXOC2,
PIK3R4, STMN1, CCDC25, STAM, INTS14, ERCC8, CNOT4, BORCS5, MPHOSPH8, ZNF799, RGS2, SRRM2, NEMF, LRCH3, PTPN1, CDK5RAP3, XRRA1, DCAF10, PAN2, EIF4G3, CPSF1, FCF1, AP3S1, SYAP1, ZNF813,
TIMM22, GNPTG, GNAI3, RPS20, SLC60A2, MADD, TRMT10C, DHCR24, IRF1, ZNF562, SEMA3G, FBXW9, ZNF569, MTRR, SUN1, RCC1L, PFDN1, ZNF417, SLC25A40, ISCA1, LOC100131089, ENTPD6, ERP44, CIAO1, MED19,
MDM4, XRCC3, LOC652276, PDCL3, NADK2, LINC01547, EXOSC3, TSPEAR-AS1, CDK1, TERF1, SERPINF2, TMEM259, RHPN2, SNURF, IPO13, COQ10B, DSTYK, TRAPPC4, NUDT1, EIF5B, SBDS, ANP32B, THPO, CAHM, CRBN,
HIVEP2, UBE2H, ENAH, BPNT2, GIGYF2, PRKRA, ZNF708, ERLEC1, RABGAP1, ENOSF1, KIAA1191, AIG1, MPZL3, BLOC1S5, PIGV, CSPP1, SGTA, PSMA3-AS1, XPA, USP8, HMMR, TRIAP1, KRABD4, HNRNPUL1, DDX10,
ANKRD39, EPG5, COPS2, PRKAB1, LOC283888, ACADSB, JUNB, SEPHS2, YKT6, THAP10, BORCS6, IPO7, RING1, ACTR3, VPS35L, XRCC4, SLC37A3, PET117, TMEM219, VAMP4, METTL9, SRRM1, EIF3B, PQBP1, GANAB,
TYSND1, TOMM34, UVRAG, DQX1, TRMT1, PSMD6, LOC100131564, PPM1B, MIR19B1, MAML1, NIPA2, ZFY, MRPL20, LOC100506714, KIAA0232, FAM53C, IQCC, SNRPD1, LOC644656, C17orf100, LOC285540, MMACHC, RWDD2B, MESD, IL6ST,
SMNDC1, PPIH, TTC17, MTMR4, CCNK, SC5D, FAM120B, ACAA2, ZNF425, ANO6, ERCC3, MRPL49, EP400, ENTR1, SRRT, U2AF1L4, DNAJC25, MPHOSPH6, ZNF440, DNAJC2, LOC100653515, BTG1, UNC79, LOC100130581, MIR4442,
MRPL39, RNF11, HNRNPA0, LOC340544, MCRS1, SDHAP3, FOSB, CNST, ADAR, RBBP8, BMS1P4, LOC100505576, CDK11B, TOMM70, MRPS21, MIR3917, ANKZF1, AKAP8, MRE11, GEMIN8, KIZ, VPS45, RAB21, GCC1, NCBP3,
TGOLN2, SNORD19, SLC5A9, LINC02693, PANX1, APTX, VTI1A, RSAD1, SNORD25, ZNF226, FAM220A, TTI1, ZNF573, MIIP, RNF149, LOC100134868, XRCC5, PRPF39, SVIP, RALGPS2, SLC38A10, CEP170, THEM6, ARL4D, VAC14,
NAA30, SUPT6H, PLEKHA1, NCKAP5L, JPT1, RBM14-RBM4, WASF2, SLBP, ZNF271P, SNORD103C, MIR1225, UBA52, LOC728613, LOC440288, PAXBP1, KCTD21, USP45, MPHOSPH10, SERPIND1, NOP53, DENND10P1, AKAP13, DCUN1D5, TUT7, CYTH2,
PARPBP, MX2, VPS13D, IARS1, DDX41, CDC42SE2, NOC4L, KHNYN, CCDC163, RBAK, CCT6A2P, IRX3, SSB, TRAPPC3, TSFM, POLR2B, PEX3, SLC25A17, TPD52L2, DDX55, PRKAA1, EOLA2, ZNF674, DENND5B, ACO1,
NOL12, MIR4707, TMEM198, TMEM161B, OXNAD1, RANBP2, SLC9D1, TMEM170A, UBE4A, GLYCTK, LMTK2, ZIM2, HES6, ACYP1, MED11, APPBP2, PCBP2, SF3B1, ZBTB5, FYRD1, YJU2, ETV5, SNORA6, TTPAL, ENOX2,
TMEM68, ABHD3, LMNB1, ZNF503, ELOVL6, ZC4H2, AKR1A1, PLA2G15, RFC1, LEMD3, IPPK, ZDHHC11, PIERCE1, PTCD1, BRPF1, MAK, PDCD7, FIZ1, HNRNPAB, MIR564, NDUFA5, POP1, ZNF621, ZRANB2-AS1, TAF1B,
RAB7A, WRAP53, TOMM22, SNORA2B, LOC646626, KYAT3, FASTKD3, MIR937, PCYT1A, ORMDL1, LSMEM1, MIEF1, PSMD3, PRDX6, RAN, YWHAB, DNAAF2, SMDT1, FBXW11, DRAM1, SNX5, APEX2, GOT1, LUC7L3, MDC1,
ANGPTL1, SYS1-DBNDD2, PMS2P5, HSF2, MAML2, AKT1S1, PMPCA, EDF1, GOLGA1, ACBD3, AP3B1, ANKRD1, CYP4F2, SDHC, BRD3OS, ZNF629, RER1, TRA2A, ATP5IF1, RRN3, YTHDC2, PEG10, NIPSNAP3B, MTMR9, COPB2,
POC1B-GALNT4, LOC401980, MED10, SLIRP, ZNF174, ERCC1, XRN2, TXNDC17, DENND4A, ZCCHC3, SNHG7, GTF2I, DDOST, ATP6V1C1, MIR611, DICER1-AS1, TTF2, ORC1, MAP1LC3A, ADPGK, UBE2O, ZNF44, MIR29C, PSRC1, ZNF398,
SNAI1, ZSCAN21, PMF1-BGLAP, CEACAM19, P4HA2, TCTA, ASXL2, HMCES, NR1I3, TTC21A, SLC1A5, TMEM234, FAM8A1, ITCH, PLK2, SCYL3, BCDIN3D, VDAC1, CDC26, SERPINB9, CDK7, CUL4A, SNORD38B, TPK1, SMC6,
NAGK, SMC1A, PPP1R3E, WRNIP1, UTP4, FEM1A, KLHL7, CES2, MRPS18A, CASP9, PSMA3, MIR4726, LDAH, GPN3, EXOSC10, IKBKG, ABRAXAS2, NDUFB5, EFCAB7, PSMB7, ENTPD7, SKIC8, CILK1, MRPL21, RPAP3,
LOC147804, ACAA1, LUZP1, STRIP2, SRSF11, VMA21, EIF2B3, LOC730101, BAIAP2, AMZ2, KAT6B, RPS16, MED18, AMD1, PPRC1, DNHD1, PAPOLG, XYLB, DBI, RRP36, CYP51A1, PMM2, MOB1B, MIR302A, LOC256880,
TMEM192, EMC4, ELP4, ERICH6, ATG101, ERCC5, CHMP1B, RTN3, NDUFAF2, SYNJ2, CERT1, ZNF764, FLVCR1-DT, LCMT2, LOC100288842, METTL1, OAT, QNG1, SLC35E3, KPNB1, LOC645166, LGALSL, RPL13, PDCD2L, SMAD1,
H2AC12, POFUT1, OFD1, ZNF528, TNKS2, NDUFA12, RIPK4, SRSF9, LOC100129617, ZNF432, PFN1, ZNF12, ASGR1, POLR3C, LSM10, RNF43, TMED7, FAM227B, SMIM7, ATG12, COA6, VWA8, FLJ21408, SNORD70, DDA1,
NR2C2AP, ZNF443, ATP6V0B, MLYCD, L3MBTL2, LSM1, DCAF7, BRD4, RNF41, ZNF670, WDR59, NCOA3, AGGF1, ACP2, ZNF616, ZNF205, BIN3, BACC1, EPOP, SMOC1, ATP6V0E2, ZNF714, RRBP1, AFG2B, MIMS1,
MPI, RIN1, GPHRB, UBE2J1, PSMG4, CYB5R4, COXFA4, GTF2H3, NFRKB, LGALS2, PLEKHG6, PDCD5, SS18L1, TMEM258, WDR33, FAM32A, DPP4, LOC100287015, MRPL33, RLF, LOC100499467, OSBPL8, ATP6V1E1, LMBRD2, SSU72,
FKBP2, UGP2, MED31, SPRY4, OGT, CEP20, HSP90B1, ZMIZ1, GPATCH2L, RFXANK, LRRC8B, ATP6V0A1, BLOC1S5-TXNDC5, SPTAN1, IER5L, LOC100129917, FAT1, LINC00852, PYGB, MSMO1, CFAP210, SSUH2, CUL1, ZNF563, LOC100507472,
BIRC5, B4GALT4, NOAZFP, BAG3, CBLB, PEX6, IFRD2, ERN1, SNX27, C5orf15, XPO5, S100A13, CCNT2, MCPH1, TRIM24, IL17RB, MIR3190, ZNF264, TPD52, MCM8, KARS1, UBAP1, CYB5B, ZBTB40, VAMP3,
AZGP1, MRFAP1, COQ4, AMN, IGHMBP2, ZNF23, CRTAP, TOR1B, DNAJC1, TBC1D13, RPAP2, SLC35F5, QARS, CAP2, RFT1, RERE, HPS3, ASB3, CBLL1, ANKRD16, VIL1, FAAP100, GTF2E1, EXOSC2, RAD51D,
RTN4, RPRD1A, TMEM126A, OSBP, CERS2, MKNK2, LOC387723, MIOX, NDUFA10, TPI1, FAN1, CCL15, TSR3, CDC14A, NECAP1, FTCD, LTA4H, LOX, RNF216P1, PWP2, LOC728752, PLGRKT, SAR1B, ZNF282, ZNF211,
MYL6B, SPRING1, LOC100133957, ZYG11B, ZNF397, LOC92249, TMEM91, ZNF624, TRAPPC6A, FHOD1, FSAF1, PITPNB, ZNF552, SLC25A16, YES1, CTNNB1, CHTF8, RPL22, ZNF354A, BTG2, MRFAP1L1, RSBN1L, PIP4P1, KRI1, SLFN5,
RWDD3, TRIM11, CLTB, BCKDHB, RPS4Y1, CSNK1G1, MAP3K8, SNRPF, PHKG2, PIP5K1A, SEC63, KLF3, GALNT4, SCAF4, MTDH, SLC2A10, SRP54, METTL13, KNOP1, EID2B, CAB39, ARL13B, REPS1, LOC100507053, E2F6,
POLR2E, TMED2, ZNF620, NCK1, CHD8, TMSB10, HSF2BP, EXT1, CKMT2, ECD, PPM1F, ZMYM5, ANAPC2, LOC728392, TMEM53, RFC2, RRP15, MARCHF6, DBT, NRBP1, RNU4ATAC, YLPM1, CCL14-CCL15, HAX1, SPTY2D1,
CAVIN1, PRPF4, GTF2B, ACOT9, FCHO2, LRRC8D, DDX24, DCXR, GLYR1, SGPP1, GMPS, ZNF808, SUPT5H, PUS7, SS18, THSD1P1, C1D, GON4L, LRCH4, LOC100287765, PCID2, SERPINA11, F5, OSCP1, MRPS27,
BCS1L, MOGS, TNPO2, DPAGT1, SDAD1, HARS2, ZNF461, ARPC3, SETD1A, RP2, NT5DC3, COA1, GTF3C5, ZNF776, JUP, C19orf53, CD46, BRK1, RBAK-RBAKDN, CWC25, ACOX1, PTPN23, FTL, TMEM222, EIF2B1,
RPTOR, NDST2, SIRT1, PPP1CB, MED8, BMF, TMEM80, HIBADH, FBH1, SFPQ, GTPBP4, OGFOD3, RABEPK, B3GNT4, TAF11, DDX39A, COG8, AKAP9, MTERF1, MED4, KLF13, ZNF92, MRPL10, PEX14, KCNK7,
ZNF438, MSX1, SYNE4, TOMM20, DCAF15, PHF20, TAF13, MAP2K4, INTS11, NDUFB7, CSTF3, ANKRD54, ARFRP1, RPS3A, CST7, SPTLC1, ATP5F1E, MMADHC, ZNF593, SLC7A5P2, PPID, KANSL2, USO1, PI4K2A, RHOV,
TRNAU1AP, LOC401164, INTS9, GTF2H1, CTSC, SNHG11, LLPH, PLD6, RPS19BP1, NRTN, ATXN7L1, POM121, SLC25A15, MTX1, SH3TC1, UBE2D1, ITGAE, CNBP, LOC100128822, NDUFAF4, ZNF160, MDM2, UBE2K, USB1, MBNL2,
BATF2, LTN1, EIF5, DLG1, CPQ, TBCCD1, SFSWAP, UTP23, PEBP1, MIR4741, CRYZ, NDOR1, ATP5F1C, NUP188, EFCAB14, MIR27B, DNAJC25-GNG10, BLOC1S2, EMC3, TMEM208, RBM14, U2AF1, MRM2, SEC24B, ZNF527,
ASF1B, ATF6, NARS1, SPHK2, AK1, KRT8, MFN1, MPLKIP, YIPF6, NDST1, TBL3, GCLC, TDP1, ALG11, C1orf35, NDUFB6, DDB1, SERINC5, NHSL1, DELE1, INTS1, NDC80, IDI1, SNORA52, FBXO4,
COPS9, CDIP1, SLC30A6, RUVBL2, B3GNT2, ZCCHC4, PCP2, USP34, PEX16, COA4, KIFBP, RNF103, SNORA57, TRAPPC11, MYORG, NUDC, GCDH, MOB1A, RALGAPA1, SLC29A2, SLC31A1, URB2, MIR1224, CENPW, ZNF773,
MIR4749, PPP2CB, HNRNPH3, GGA2, FLJ37035, MAEA, PCNP, FBXL12, SENP2, FAHD2A, MKRN2, WDR48, SEC16A, LAMTOR4, DDX46, CDC123, SKIC3, NRDC, CETN3, GPATCH8, FNTA, GGT1, ANKRD13C-DT, PITRM1, ALKBH5,
MON1B, GSS, NAGLU, ME2, METTL2A, PIGN, VAPA, CASC3, FAM241A, PRSS8, HIF1A, TOMM7, WDFY3-AS2, TLE4, GNAI2, APRG1, UBA2, GINS3, TMED10, ZFPL1, MIR3605, LTO1, NAE1, ATOX1, LACTB,
LOC729013, WDR43, SLC9A8, EBPL, MANBAL, SEC22A, RIC1, ZNF800, PSPN, PABPC1, MRPL58, TTC32, MTG2, HEMK2, PNO1, FLYWCH2, AFF4, SNORD36A, TMOD3, RBMXL1, RASA2, LRRC57, CUEDC2, PSEN1, PPP1R13L
